My-T-BRC complex
Homo sapiens, HGNC gene groups

References: PMID:29925955.

Identifier: HGNC group 1632

Members (3):
- BCR (BCR activator of RhoGEF and GTPase)
- TLR9 (toll like receptor 9)
- MYD88 (MYD88 innate immune signal transduction adaptor)
